resistance to chemicals: decreased (D-glucitol)
Saccharomyces cerevisiae S288C, Saccharomyces Genome Database phenotype annotations

Parent terms: is a resistance to chemicals: decreased

Genes whose perturbation gives this phenotype (7):
- ADE12 (adenylosuccinate synthase): null, homozygous diploid, systematic mutation set PMID:24360837
- ATP16 (F1F0 ATP synthase subunit delta): null, heterozygous diploid, systematic mutation set PMID:24360837
- GPD1 (glycerol-3-phosphate dehydrogenase (NAD(+)) GPD1): null, homozygous diploid, systematic mutation set PMID:24360837
- HEF3 (translation elongation factor EF-3): null, heterozygous diploid, systematic mutation set PMID:24360837
- HOG1 (mitogen-activated protein kinase HOG1): null, homozygous diploid, systematic mutation set PMID:24360837
- NUP49 (FG-nucleoporin NUP49): null, heterozygous diploid, systematic mutation set PMID:24360837
- PBS2 (mitogen-activated protein kinase kinase PBS2): null, homozygous diploid, systematic mutation set PMID:24360837
